GO term: oxidoreductase activity, acting on peroxide as acceptor
Species: Xenopus tropicalis
Database: Gene Ontology annotations
Description: Catalysis of an oxidation-reduction (redox) reaction in which the peroxide group acts as a hydrogen or electron acceptor.
Identifier: GO:0016684
Parent terms: is a oxidoreductase activity
Child terms with annotated genes: peroxidase activity (34)
Aspect: molecular function
Evidence codes: IBA biological aspect of ancestor; IEA electronic annotation

Genes annotated directly (1):
- pxdn (peroxidasin): enables, IEA

Genes annotated directly: enables, IBA (4):
sesn3 sesn1 park7 sesn2

Further genes annotated to more specific terms (33):
alox5ap, cat, cat.2, cat.3, cp, duox1, duox2, epx, gpx1, gpx2, gpx3, gpx4, gpx7, gpx8, gstk1, LOC100127860, LOC100494804, ltc4s, ltc4s.2, mgst2, mgst3, mpo, prdx1, prdx2, prdx3,
prdx4, prdx5, prdx6, ptgs1, ptgs2, tpo, txnrd1, XB5796436
